cytosolic tRNA wobble base thiouridylase complex
Saccharomyces cerevisiae S288C, Gene Ontology annotations

A complex of two proteins involved in the thiolation of uridine 34 (U34) of tRNAs decoding two-family box triplets.

Identifier: GO:0002144
Parent terms: is a intracellular protein-containing complex; is a sulfurtransferase complex
Aspect: cellular component
Evidence codes: IBA biological aspect of ancestor

Genes annotated directly (1):
- NCS6 (Ncs6p): part of, IBA
